Disease: immunodeficiency 41
Species: Mus musculus
Database: Alliance of Genome Resources disease annotations
Description: A combined immunodeficiency characterized by a defect in T cell regulation with proliferation of CD8+ T cells, impaired antibody specific responses, and elevated cytokines resulting in recurrent viral, fungal, and bacterial infections, lymphadenopathy, and variable autoimmune features that has material basis in homozygous or compound heterozygous mutation in the IL2RA gene on chromosome 10p15.1.
Identifier: DOID:0111968
Synonyms: CD25 Deficiency; deficiency of interleukin 2 receptor, alpha; IL2RA Deficiency; IMD41; immunodeficiency 41 with lymphoproliferation and autoimmunity; immunodeficiency due to CD25 deficiency
Parent terms: is a autosomal recessive disease; is a combined immunodeficiency
Evidence codes: IEA electronic annotation

Associated genes (1):
- Il2ra (interleukin 2 receptor, alpha chain): implicated via orthology, IEA based on IL2RA (Hsa)
